Relations of Homo sapiens MGAT4C in curated interaction databases, through Pathway Commons

MGAT4C interacts with ATF6 (IntAct/BioGRID) [PMID 28514442]; B4GALT5 (IntAct/BioGRID) [PMID 28514442, 33961781]; B4GALT6 (IntAct/BioGRID) [PMID 28514442, 33961781]; CHSY3 (IntAct/BioGRID) [PMID 28514442, 33961781]; CLSTN1 (IntAct/BioGRID) [PMID 28514442]; CNTNAP3 (IntAct/BioGRID) [PMID 28514442]; CSGALNACT2 (IntAct/BioGRID) [PMID 28514442, 33961781]; DSE (IntAct/BioGRID) [PMID 28514442, 33961781]; EXTL2 (IntAct/BioGRID) [PMID 28514442]; FRAS1 (IntAct/BioGRID) [PMID 28514442, 33961781]; GAL (IntAct/BioGRID) [PMID 28514442, 33961781]; GALNT12 (IntAct/BioGRID) [PMID 28514442, 33961781]; GLT8D2 (IntAct/BioGRID) [PMID 28514442, 33961781]; GXYLT2 (IntAct/BioGRID) [PMID 28514442, 33961781]; H1-5 (IntAct/BioGRID) [PMID 30021884]; HAPLN3 (IntAct/BioGRID) [PMID 28514442, 33961781]; HNRNPA1L2 (IntAct/BioGRID) [PMID 30021884]; HSPD1 (IntAct/BioGRID) [PMID 30021884]; HTRA1 (IntAct/BioGRID) [PMID 28514442, 33961781]; ITGA2 (IntAct/BioGRID) [PMID 28514442, 33961781]; KIAA0319L (IntAct/BioGRID) [PMID 28514442, 33961781]; LARGE2 (IntAct/BioGRID) [PMID 28514442, 33961781]; LDLR (IntAct/BioGRID) [PMID 28514442, 33961781]; LRP5 (IntAct/BioGRID) [PMID 28514442, 33961781]; LRP6 (IntAct/BioGRID) [PMID 28514442, 33961781].
MGAT4C interacts with MAN2A1 (IntAct/BioGRID) [PMID 28514442, 33961781]; MAN2A2 (IntAct/BioGRID) [PMID 28514442, 33961781]; METRN (IntAct/BioGRID) [PMID 28514442, 33961781]; NMU (IntAct/BioGRID) [PMID 28514442, 33961781]; PBXIP1 (IntAct/BioGRID) [PMID 28514442]; PCDH20 (IntAct/BioGRID) [PMID 28514442]; PCSK1N (IntAct/BioGRID) [PMID 28514442, 33961781]; PLXNA1 (IntAct/BioGRID) [PMID 28514442, 33961781]; SPCS1 (IntAct/BioGRID) [PMID 28514442, 33961781]; SPCS2 (IntAct/BioGRID) [PMID 28514442, 33961781]; TMEM132A (IntAct/BioGRID) [PMID 28514442, 33961781]; TOR1B (IntAct/BioGRID) [PMID 28514442, 33961781].